chromosome, telomeric region
Dictyostelium discoideum, Gene Ontology annotations

The end of a linear chromosome, required for the integrity and maintenance of the end. A chromosome telomere usually includes a region of telomerase-encoded repeats the length of which rarely exceeds 20 bp each and that permits the formation of a telomeric loop (T-loop). The telomeric repeat region is usually preceded by a sub-telomeric region that is gene-poor but rich in repetitive elements. Some telomeres only consist of the latter part (for eg. D. melanogaster telomeres).

Identifier: GO:0000781
Parent terms: is a chromosomal region
Child terms with annotated genes: chromosome, telomeric repeat region (5)
Aspect: cellular component
Evidence codes: IEA electronic annotation

Genes annotated directly: located in, IEA (8):
DDB_G0270388, DDB_G0274269, DDB_G0275159, DDB_G0279501, DDB_G0287899, DDB_G0293918, dotA, sir2D

Further genes annotated to more specific terms (3):
DDB_G0286375 rad17 DDB_G0288913
